microRNA set: Cox4i1
Species: Rattus norvegicus
Database: miEAA, miRTarBase mature

microRNAs (1):
- rno-miR-338-3p
